Curated Gene Ontology annotations of one organism
Evidence codes: EXP inferred from experiment; IDA direct assay; IMP mutant phenotype; IPI physical interaction; ISS sequence or structural similarity; NAS non-traceable author statement

Entner-Doudoroff pathway (biological process, GO:0061678)
- Ta0809 (D-glyceraldehyde dehydrogenase (NADP(+))): involved in, IDA PMID:16458304; involved in, IDA PMID:16566751

adenosine metabolic process (biological process, GO:0046085)
- Ta0880 (Nucleoside kinase): involved in, IDA PMID:23161756

cytidine metabolic process (biological process, GO:0046087)
- Ta0880: involved in, IDA PMID:23161756

galactose catabolic process via D-galactonate (biological process, GO:0033498)
- gdh (Glucose 1-dehydrogenase): involved in, IDA PMID:2803257

guanosine metabolic process (biological process, GO:0008617)
- Ta0880: involved in, IDA PMID:23161756

inosine metabolic process (biological process, GO:0046102)
- Ta0880: involved in, IDA PMID:23161756

isopentenyl diphosphate biosynthetic process, mevalonate pathway (biological process, GO:0019287)
- Ta0762 (Mevalonate-3-phosphate 5-kinase): involved in, IDA PMID:24914732
- Ta1305 (Mevalonate 3-kinase): involved in, IDA PMID:24914732

negative regulation of sporulation (biological process, GO:0043939)
- paiA (Spermidine N(1)-acetyltransferase): involved in, NAS PMID:21633970

non-phosphorylated glucose catabolic process (biological process, GO:0019595)
- gdh: involved in, IDA PMID:2803257

nucleoside phosphate biosynthetic process (biological process, GO:1901293)
- Ta0880: involved in, IDA PMID:23161756

phosphorylation (biological process, GO:0016310)
- Ta0880: involved in, IDA PMID:23161756

proteasomal protein catabolic process (biological process, GO:0010498)
- psmA (Proteasome subunit alpha): involved in, IDA PMID:8999862
- psmB (Proteasome subunit beta): involved in, IDA PMID:8999862

protein homotetramerization (biological process, GO:0051289)
- Ta0809: involved in, IDA PMID:16566751

protein lipoylation (biological process, GO:0009249)
- lplA (Lipoate-protein ligase A subunit 1): involved in, IDA PMID:19594830
- lplB (Lipoate-protein ligase A subunit 2): involved in, IDA PMID:19594830

protein tetramerization (biological process, GO:0051262)
- gdh: involved in, IDA PMID:2803257

proteolysis (biological process, GO:0006508)
- tri (Tricorn protease): involved in, IDA PMID:12470958

rhamnose catabolic process (biological process, GO:0019301)
- rhaD (L-rhamnose 1-dehydrogenase (NADP(+))): involved in, IDA PMID:22481639

cytoplasm (cellular component, GO:0005737)
- aroB (3-dehydroquinate synthase): located in, ISS
- rpo2 (DNA-directed RNA polymerase subunit Rpo2): located in, ISS

plasma membrane (cellular component, GO:0005886)
- Ta0516 (Digeranylgeranylglycerophospholipid reductase): located in, EXP PMID:16788058

proteasome core complex, alpha-subunit complex (cellular component, GO:0019773)
- psmA: part of, IDA PMID:7725097; part of, IDA PMID:8999862; part of, IDA PMID:20019667

proteasome core complex, beta-subunit complex (cellular component, GO:0019774)
- psmB: part of, IDA PMID:7725097; part of, IDA PMID:8999862; part of, IDA PMID:20019667

protein-containing complex (cellular component, GO:0032991)
- lplA: part of, IDA PMID:19594830
- lplB: part of, IDA PMID:19594830

3-dehydroquinate synthase activity (molecular function, GO:0003856)
- aroB: enables, ISS

5'-3' DNA helicase activity (molecular function, GO:0043139)
- Ta0057 (ATP-dependent DNA helicase XPD): enables, EXP PMID:22081108; enables, EXP PMID:18578568

5'-3' RNA polymerase activity (molecular function, GO:0034062)
- rpo2: enables, ISS

ATP binding (molecular function, GO:0005524)
- Ta0880: enables, IDA PMID:23161756

ATP hydrolysis activity (molecular function, GO:0016887)
- Ta0057: enables, EXP PMID:22081108

D-glucose binding (molecular function, GO:0005536)
- gdh: enables, IDA PMID:2803257

D-glycero-beta-D-manno-heptose 1,7-bisphosphate 7-phosphatase activity (molecular function, GO:0034200)
- gmhB (Probable D-glycero-D-manno-heptose-1,7-bisphosphate 7-phosphatase): enables, ISS

GTP binding (molecular function, GO:0005525)
- Ta0880: enables, IDA PMID:23161756

ITPase activity (molecular function, GO:0103023)
- coaD (Bifunctional phosphopantetheine adenylyltransferase/NTP phosphatase): enables, ISS

L-malate dehydrogenase (NAD+) activity (molecular function, GO:0030060)
- mdh (Malate dehydrogenase): enables, ISS

NAD+ binding (molecular function, GO:0070403)
- gdh: enables, IDA PMID:2803257

NADP+ binding (molecular function, GO:0070401)
- gdh: enables, IDA PMID:2803257

adenosine kinase activity (molecular function, GO:0004001)
- Ta0880: enables, IDA PMID:23161756

alpha,alpha-trehalase activity (molecular function, GO:0004555)
- Ta0286 (Trehalase): enables, EXP PMID:25979886

cytidine kinase activity (molecular function, GO:0043771)
- Ta0880: enables, IDA PMID:23161756

diamine N-acetyltransferase activity (molecular function, GO:0004145)
- paiA: enables, IDA PMID:21633970

endopeptidase activity (molecular function, GO:0004175)
- psmA: enables, IDA PMID:8999862
- psmB: enables, IDA PMID:8999862

galactose 1-dehydrogenase (NADP+) activity (molecular function, GO:0047910)
- gdh: enables, IDA PMID:2803257

galactose 1-dehydrogenase activity (molecular function, GO:0019151)
- gdh: enables, EXP PMID:2803257

galactose binding (molecular function, GO:0005534)
- gdh: enables, IDA PMID:2803257

glucose 1-dehydrogenase (NAD+) activity (molecular function, GO:0047934)
- gdh: enables, EXP PMID:2803257; enables, EXP PMID:8436115

glucose 1-dehydrogenase (NADP+) activity (molecular function, GO:0047935)
- gdh: enables, EXP PMID:8436115; enables, EXP PMID:2803257

glucose 1-dehydrogenase [NAD(P)+] activity (molecular function, GO:0047936)
- gdh: enables, IDA PMID:2803257

glucose-6-phosphate isomerase activity (molecular function, GO:0004347)
- Ta1419 (Bifunctional phosphoglucose/phosphomannose isomerase): enables, EXP PMID:14551194

glyceraldehyde dehydrogenase (NADP+) activity (molecular function, GO:0043796)
- Ta0809: enables, IDA PMID:16458304; enables, IDA PMID:16566751

guanosine binding (molecular function, GO:1905108)
- Ta0880: enables, IDA PMID:23161756

guanosine kinase activity (molecular function, GO:0106366)
- Ta0880: enables, EXP PMID:23161756

identical protein binding (molecular function, GO:0042802)
- Ta1436 (dihydrolipoyllysine-residue (2-methylpropanoyl)transferase): enables, IPI with UniProtKB:Q9HIA5 PMID:22188654

inosine kinase activity (molecular function, GO:0008906)
- Ta0880: enables, IDA PMID:23161756

lipoate-protein ligase activity (molecular function, GO:0016979)
- lplA: contributes to, IDA PMID:19594830
- lplB: contributes to, IDA PMID:19594830

lipoic acid binding (molecular function, GO:0031405)
- lplA: enables, IDA PMID:16384580

lipoyltransferase activity (molecular function, GO:0017118)
- lplA: contributes to, IDA PMID:19594830
- lplB: contributes to, IDA PMID:19594830

magnesium ion binding (molecular function, GO:0000287)
- Ta1209 (Trehalose-6-phosphate phosphatase-related protein): enables, IDA PMID:16815921
- gmhB: enables, ISS

mannose-6-phosphate isomerase activity (molecular function, GO:0004476)
- Ta1419: enables, EXP PMID:14551194

nicotinate phosphoribosyltransferase activity (molecular function, GO:0004516)
- Ta1145 (Putative nicotinate phosphoribosyltransferase): enables, ISS

nucleoside kinase activity (molecular function, GO:0019206)
- Ta0880: enables, IDA PMID:23161756

oxidoreductase activity, acting on the CH-OH group of donors, NAD or NADP as acceptor (molecular function, GO:0016616)
- rhaD: enables, IDA PMID:22481639

phosphoglycerol geranylgeranyltransferase activity (molecular function, GO:0047294)
- Ta0995 (Geranylgeranylglyceryl phosphate synthase): enables, EXP PMID:24684232; enables, EXP PMID:12801917

phosphotransferase activity, alcohol group as acceptor (molecular function, GO:0016773)
- Ta0762: enables, IDA PMID:24914732
- Ta1305: enables, IDA PMID:24914732

protein binding (molecular function, GO:0005515)
- Ta1436: enables, IPI with UniProtKB:Q9HKT1 PMID:19594830; enables, IPI with UniProtKB:Q9HKT2 PMID:19594830
- lplA: enables, IPI with UniProtKB:Q9HKT2 PMID:19594830; enables, IPI with UniProtKB:Q9HIA5 PMID:19594830
- lplB: enables, IPI with UniProtKB:Q9HKT1 PMID:19594830; enables, IPI with UniProtKB:Q9HIA5 PMID:19594830

protein homodimerization activity (molecular function, GO:0042803)
- Ta0809: enables, IDA PMID:16458304

ribonucleoside triphosphate phosphatase activity (molecular function, GO:0017111)
- coaD: enables, ISS

serine-type peptidase activity (molecular function, GO:0008236)
- tri: enables, IDA PMID:12470958; enables, IMP PMID:11719810

threonine-type endopeptidase activity (molecular function, GO:0004298)
- psmB: enables, IDA PMID:7725107

trehalose-phosphatase activity (molecular function, GO:0004805)
- Ta1209: enables, IDA PMID:16815921

zinc ion binding (molecular function, GO:0008270)
- gmhB: enables, ISS

Organism: Thermoplasma acidophilum DSM 1728
